# protein ADP-ribosyltransferase-substrate adaptor activity

Organism: Danio rerio
Source: Gene Ontology annotations
Aspect: molecular function
Evidence codes: ISS sequence or structural similarity

An enzyme-substrate adaptor that bings together a protein ADP-ribosyl transferase and its substrate.

Genes annotated directly (2):
- nmnat2 (nicotinamide nucleotide adenylyltransferase 2): enables, ISS
- hpf1 (histone PARylation factor 1): enables, ISS

Identifier: GO:0140768
Parent terms: is a enzyme-substrate adaptor activity
